Organism: Homo sapiens
Source: miEAA, GO Annotations indirect mature

microRNAs (11):
- hsa-miR-1228-3p
- hsa-miR-194-5p
- hsa-miR-34a-5p
- hsa-miR-4490
- hsa-miR-4793-3p
- hsa-miR-508-5p
- hsa-miR-6512-3p
- hsa-miR-6720-5p
- hsa-miR-766-3p
- hsa-miR-7703
- hsa-miR-92a-3p

microRNA set: regulation of NADP metabolic process (GO:1902031)
